Organism: Homo sapiens
Source: miEAA, GO Annotations indirect mature

microRNAs (1148):
hsa-let-7a-5p, hsa-let-7b-5p, hsa-let-7c-5p, hsa-let-7d-5p, hsa-let-7e-5p, hsa-let-7f-5p, hsa-let-7g-5p, hsa-let-7i-5p, hsa-miR-1-3p, hsa-miR-101-3p, hsa-miR-101-5p, hsa-miR-103a-2-5p, hsa-miR-103a-3p, hsa-miR-105-5p, hsa-miR-106a-3p, hsa-miR-106a-5p, hsa-miR-106b-5p, hsa-miR-107, hsa-miR-10a-5p, hsa-miR-10b-3p, hsa-miR-10b-5p, hsa-miR-1178-3p, hsa-miR-1178-5p, hsa-miR-1179, hsa-miR-1184,
hsa-miR-1200, hsa-miR-1205, hsa-miR-1207-5p, hsa-miR-122-3p, hsa-miR-122-5p, hsa-miR-1224-3p, hsa-miR-1225-3p, hsa-miR-1226-3p, hsa-miR-1227-5p, hsa-miR-1228-3p, hsa-miR-1229-3p, hsa-miR-1231, hsa-miR-1233-3p, hsa-miR-1233-5p, hsa-miR-1236-3p, hsa-miR-1237-3p, hsa-miR-1238-3p, hsa-miR-1238-5p, hsa-miR-124-3p, hsa-miR-1244, hsa-miR-1245b-3p, hsa-miR-1247-3p, hsa-miR-1248, hsa-miR-1249-5p, hsa-miR-1252-3p,
hsa-miR-1252-5p, hsa-miR-1255a, hsa-miR-1255b-2-3p, hsa-miR-1255b-5p, hsa-miR-125a-3p, hsa-miR-125a-5p, hsa-miR-125b-2-3p, hsa-miR-125b-5p, hsa-miR-126-3p, hsa-miR-1260a, hsa-miR-1260b, hsa-miR-127-5p, hsa-miR-1270, hsa-miR-1271-3p, hsa-miR-1271-5p, hsa-miR-1273h-5p, hsa-miR-1275, hsa-miR-1276, hsa-miR-1277-5p, hsa-miR-128-1-5p, hsa-miR-128-2-5p, hsa-miR-128-3p, hsa-miR-1281, hsa-miR-1285-3p, hsa-miR-1288-5p,
hsa-miR-129-5p, hsa-miR-1293, hsa-miR-1295b-3p, hsa-miR-1296-5p, hsa-miR-1297, hsa-miR-1299, hsa-miR-1301-3p, hsa-miR-1304-3p, hsa-miR-1305, hsa-miR-1306-3p, hsa-miR-1306-5p, hsa-miR-1307-3p, hsa-miR-130a-3p, hsa-miR-130b-3p, hsa-miR-130b-5p, hsa-miR-132-3p, hsa-miR-1321, hsa-miR-133a-5p, hsa-miR-133b, hsa-miR-134-3p, hsa-miR-1343-5p, hsa-miR-135a-3p, hsa-miR-136-3p, hsa-miR-136-5p, hsa-miR-140-3p,
hsa-miR-140-5p, hsa-miR-142-3p, hsa-miR-142-5p, hsa-miR-143-3p, hsa-miR-143-5p, hsa-miR-144-3p, hsa-miR-145-5p, hsa-miR-146a-5p, hsa-miR-146b-5p, hsa-miR-1470, hsa-miR-147a, hsa-miR-148a-3p, hsa-miR-148b-3p, hsa-miR-149-3p, hsa-miR-149-5p, hsa-miR-150-5p, hsa-miR-152-3p, hsa-miR-154-5p, hsa-miR-155-3p, hsa-miR-155-5p, hsa-miR-1587, hsa-miR-15a-5p, hsa-miR-15b-5p, hsa-miR-16-1-3p, hsa-miR-16-5p,
hsa-miR-17-3p, hsa-miR-17-5p, hsa-miR-181a-5p, hsa-miR-181b-5p, hsa-miR-181c-3p, hsa-miR-181c-5p, hsa-miR-181d-5p, hsa-miR-182-5p, hsa-miR-1827, hsa-miR-183-3p, hsa-miR-183-5p, hsa-miR-185-3p, hsa-miR-185-5p, hsa-miR-186-3p, hsa-miR-186-5p, hsa-miR-187-3p, hsa-miR-188-3p, hsa-miR-188-5p, hsa-miR-18a-5p, hsa-miR-1909-3p, hsa-miR-190a-3p, hsa-miR-1910-3p, hsa-miR-1913, hsa-miR-1915-3p, hsa-miR-192-3p,
hsa-miR-192-5p, hsa-miR-193b-3p, hsa-miR-194-5p, hsa-miR-195-3p, hsa-miR-195-5p, hsa-miR-196a-3p, hsa-miR-196a-5p, hsa-miR-197-3p, hsa-miR-197-5p, hsa-miR-1972, hsa-miR-1976, hsa-miR-199a-3p, hsa-miR-199a-5p, hsa-miR-199b-3p, hsa-miR-19a-3p, hsa-miR-19b-3p, hsa-miR-200b-3p, hsa-miR-200b-5p, hsa-miR-200c-3p, hsa-miR-202-3p, hsa-miR-202-5p, hsa-miR-204-5p, hsa-miR-2053, hsa-miR-2054, hsa-miR-206,
hsa-miR-208a-3p, hsa-miR-208a-5p, hsa-miR-208b-3p, hsa-miR-208b-5p, hsa-miR-20a-5p, hsa-miR-20b-3p, hsa-miR-20b-5p, hsa-miR-21-5p, hsa-miR-211-5p, hsa-miR-2110, hsa-miR-2115-3p, hsa-miR-2116-3p, hsa-miR-2116-5p, hsa-miR-2117, hsa-miR-212-3p, hsa-miR-214-3p, hsa-miR-214-5p, hsa-miR-215-5p, hsa-miR-216a-5p, hsa-miR-216b-5p, hsa-miR-218-5p, hsa-miR-219b-3p, hsa-miR-22-3p, hsa-miR-22-5p, hsa-miR-221-3p,
hsa-miR-221-5p, hsa-miR-222-5p, hsa-miR-224-5p, hsa-miR-2276-3p, hsa-miR-2277-3p, hsa-miR-2278, hsa-miR-2355-3p, hsa-miR-2355-5p, hsa-miR-2392, hsa-miR-23a-5p, hsa-miR-23b-3p, hsa-miR-24-3p, hsa-miR-2467-3p, hsa-miR-2467-5p, hsa-miR-25-3p, hsa-miR-25-5p, hsa-miR-2681-3p, hsa-miR-2681-5p, hsa-miR-2682-5p, hsa-miR-26a-5p, hsa-miR-26b-3p, hsa-miR-26b-5p, hsa-miR-27b-3p, hsa-miR-2909, hsa-miR-296-5p,
hsa-miR-297, hsa-miR-299-3p, hsa-miR-299-5p, hsa-miR-29a-3p, hsa-miR-29a-5p, hsa-miR-29b-2-5p, hsa-miR-300, hsa-miR-301a-3p, hsa-miR-301b-3p, hsa-miR-302b-5p, hsa-miR-302c-5p, hsa-miR-302d-5p, hsa-miR-302f, hsa-miR-3064-3p, hsa-miR-3064-5p, hsa-miR-3074-3p, hsa-miR-30a-3p, hsa-miR-30a-5p, hsa-miR-30b-3p, hsa-miR-30b-5p, hsa-miR-30c-1-3p, hsa-miR-30c-2-3p, hsa-miR-30c-5p, hsa-miR-30d-3p, hsa-miR-30d-5p,
hsa-miR-30e-3p, hsa-miR-30e-5p, hsa-miR-31-3p, hsa-miR-31-5p, hsa-miR-3117-3p, hsa-miR-3117-5p, hsa-miR-3119, hsa-miR-3121-5p, hsa-miR-3122, hsa-miR-3124-5p, hsa-miR-3125, hsa-miR-3127-3p, hsa-miR-3129-5p, hsa-miR-3132, hsa-miR-3133, hsa-miR-3134, hsa-miR-3135b, hsa-miR-3137, hsa-miR-3144-3p, hsa-miR-3144-5p, hsa-miR-3145-3p, hsa-miR-3145-5p, hsa-miR-3146, hsa-miR-3148, hsa-miR-3149,
hsa-miR-3150a-3p, hsa-miR-3150a-5p, hsa-miR-3150b-3p, hsa-miR-3150b-5p, hsa-miR-3151-5p, hsa-miR-3152-5p, hsa-miR-3153, hsa-miR-3156-3p, hsa-miR-3157-5p, hsa-miR-3158-5p, hsa-miR-3163, hsa-miR-3165, hsa-miR-3166, hsa-miR-3169, hsa-miR-3170, hsa-miR-3173-3p, hsa-miR-3173-5p, hsa-miR-3175, hsa-miR-3176, hsa-miR-3178, hsa-miR-3183, hsa-miR-3187-3p, hsa-miR-3187-5p, hsa-miR-3188, hsa-miR-3189-3p,
hsa-miR-3190-3p, hsa-miR-3190-5p, hsa-miR-3191-3p, hsa-miR-3191-5p, hsa-miR-3192-3p, hsa-miR-3194-3p, hsa-miR-3194-5p, hsa-miR-3198, hsa-miR-32-3p, hsa-miR-32-5p, hsa-miR-3200-3p, hsa-miR-3202, hsa-miR-320a-3p, hsa-miR-320c, hsa-miR-323a-5p, hsa-miR-324-3p, hsa-miR-324-5p, hsa-miR-325, hsa-miR-326, hsa-miR-328-3p, hsa-miR-328-5p, hsa-miR-329-5p, hsa-miR-330-3p, hsa-miR-330-5p, hsa-miR-331-3p,
hsa-miR-331-5p, hsa-miR-335-3p, hsa-miR-335-5p, hsa-miR-337-3p, hsa-miR-33a-3p, hsa-miR-340-3p, hsa-miR-340-5p, hsa-miR-342-3p, hsa-miR-342-5p, hsa-miR-34a-5p, hsa-miR-34b-3p, hsa-miR-34b-5p, hsa-miR-34c-5p, hsa-miR-3529-5p, hsa-miR-3605-5p, hsa-miR-3606-3p, hsa-miR-3609, hsa-miR-361-5p, hsa-miR-3612, hsa-miR-3613-3p, hsa-miR-3614-3p, hsa-miR-3614-5p, hsa-miR-3617-5p, hsa-miR-3620-5p, hsa-miR-3622a-5p,
hsa-miR-3622b-5p, hsa-miR-363-3p, hsa-miR-363-5p, hsa-miR-3646, hsa-miR-3650, hsa-miR-3652, hsa-miR-365a-3p, hsa-miR-365b-3p, hsa-miR-3663-5p, hsa-miR-3665, hsa-miR-3666, hsa-miR-3667-3p, hsa-miR-367-3p, hsa-miR-3672, hsa-miR-3674, hsa-miR-3677-5p, hsa-miR-3678-3p, hsa-miR-3680-3p, hsa-miR-3681-5p, hsa-miR-3686, hsa-miR-3688-5p, hsa-miR-3689a-3p, hsa-miR-3689b-3p, hsa-miR-3689c, hsa-miR-3689d,
hsa-miR-369-3p, hsa-miR-3691-3p, hsa-miR-3691-5p, hsa-miR-3692-3p, hsa-miR-370-3p, hsa-miR-3714, hsa-miR-371a-5p, hsa-miR-371b-5p, hsa-miR-372-5p, hsa-miR-373-3p, hsa-miR-373-5p, hsa-miR-374a-3p, hsa-miR-374a-5p, hsa-miR-374b-5p, hsa-miR-374c-5p, hsa-miR-375-3p, hsa-miR-376a-3p, hsa-miR-377-3p, hsa-miR-377-5p, hsa-miR-378j, hsa-miR-379-5p, hsa-miR-380-3p, hsa-miR-381-3p, hsa-miR-382-3p, hsa-miR-382-5p,
hsa-miR-383-3p, hsa-miR-3907, hsa-miR-3911, hsa-miR-3913-5p, hsa-miR-3916, hsa-miR-3919, hsa-miR-3922-3p, hsa-miR-3923, hsa-miR-3924, hsa-miR-3927-5p, hsa-miR-3928-5p, hsa-miR-3929, hsa-miR-3934-3p, hsa-miR-3934-5p, hsa-miR-3936, hsa-miR-3938, hsa-miR-3940-3p, hsa-miR-3944-5p, hsa-miR-3975, hsa-miR-410-3p, hsa-miR-411-5p, hsa-miR-412-3p, hsa-miR-421, hsa-miR-423-3p, hsa-miR-424-3p,
hsa-miR-424-5p, hsa-miR-425-3p, hsa-miR-425-5p, hsa-miR-4252, hsa-miR-4254, hsa-miR-4258, hsa-miR-4260, hsa-miR-4269, hsa-miR-4270, hsa-miR-4271, hsa-miR-4273, hsa-miR-4275, hsa-miR-4276, hsa-miR-4278, hsa-miR-4279, hsa-miR-4283, hsa-miR-4284, hsa-miR-4286, hsa-miR-4287, hsa-miR-4292, hsa-miR-4293, hsa-miR-4295, hsa-miR-4301, hsa-miR-4302, hsa-miR-4306,
hsa-miR-4308, hsa-miR-4309, hsa-miR-431-5p, hsa-miR-4310, hsa-miR-4311, hsa-miR-4312, hsa-miR-432-3p, hsa-miR-4324, hsa-miR-4328, hsa-miR-4330, hsa-miR-4418, hsa-miR-4423-3p, hsa-miR-4424, hsa-miR-4428, hsa-miR-4430, hsa-miR-4433a-3p, hsa-miR-4433b-5p, hsa-miR-4435, hsa-miR-4436b-3p, hsa-miR-4437, hsa-miR-4438, hsa-miR-4441, hsa-miR-4443, hsa-miR-4445-5p, hsa-miR-4446-3p,
hsa-miR-4446-5p, hsa-miR-4447, hsa-miR-4453, hsa-miR-4456, hsa-miR-4457, hsa-miR-4458, hsa-miR-4463, hsa-miR-4464, hsa-miR-4465, hsa-miR-4468, hsa-miR-4472, hsa-miR-4474-3p, hsa-miR-4476, hsa-miR-4477b, hsa-miR-4478, hsa-miR-448, hsa-miR-4480, hsa-miR-4481, hsa-miR-4483, hsa-miR-4485-5p, hsa-miR-4489, hsa-miR-4490, hsa-miR-4492, hsa-miR-4494, hsa-miR-4498,
hsa-miR-449a, hsa-miR-449b-3p, hsa-miR-449c-5p, hsa-miR-4500, hsa-miR-4501, hsa-miR-4502, hsa-miR-4505, hsa-miR-450a-1-3p, hsa-miR-450a-2-3p, hsa-miR-450b-5p, hsa-miR-4510, hsa-miR-4511, hsa-miR-4512, hsa-miR-4514, hsa-miR-4517, hsa-miR-4519, hsa-miR-451b, hsa-miR-4520-2-3p, hsa-miR-4520-3p, hsa-miR-4523, hsa-miR-4524a-3p, hsa-miR-4524a-5p, hsa-miR-4524b-3p, hsa-miR-4524b-5p, hsa-miR-4525,
hsa-miR-4529-5p, hsa-miR-4533, hsa-miR-4536-5p, hsa-miR-4537, hsa-miR-4538, hsa-miR-454-3p, hsa-miR-455-3p, hsa-miR-455-5p, hsa-miR-4632-3p, hsa-miR-4632-5p, hsa-miR-4635, hsa-miR-4638-5p, hsa-miR-4639-5p, hsa-miR-4640-5p, hsa-miR-4641, hsa-miR-4642, hsa-miR-4644, hsa-miR-4645-3p, hsa-miR-4645-5p, hsa-miR-4646-3p, hsa-miR-4648, hsa-miR-4649-3p, hsa-miR-4651, hsa-miR-4652-5p, hsa-miR-4653-3p,
hsa-miR-4654, hsa-miR-4656, hsa-miR-4660, hsa-miR-4661-3p, hsa-miR-4664-5p, hsa-miR-4665-5p, hsa-miR-4667-3p, hsa-miR-4668-5p, hsa-miR-4673, hsa-miR-4675, hsa-miR-4677-5p, hsa-miR-4683, hsa-miR-4684-5p, hsa-miR-4685-3p, hsa-miR-4685-5p, hsa-miR-4687-3p, hsa-miR-4690-3p, hsa-miR-4690-5p, hsa-miR-4691-3p, hsa-miR-4692, hsa-miR-4693-3p, hsa-miR-4695-5p, hsa-miR-4697-3p, hsa-miR-4699-3p, hsa-miR-4699-5p,
hsa-miR-4700-3p, hsa-miR-4701-5p, hsa-miR-4703-3p, hsa-miR-4707-3p, hsa-miR-4709-5p, hsa-miR-4710, hsa-miR-4712-3p, hsa-miR-4713-3p, hsa-miR-4715-5p, hsa-miR-4716-3p, hsa-miR-4716-5p, hsa-miR-4719, hsa-miR-4720-3p, hsa-miR-4721, hsa-miR-4722-3p, hsa-miR-4722-5p, hsa-miR-4723-3p, hsa-miR-4723-5p, hsa-miR-4725-3p, hsa-miR-4725-5p, hsa-miR-4726-3p, hsa-miR-4726-5p, hsa-miR-4728-5p, hsa-miR-4731-3p, hsa-miR-4731-5p,
hsa-miR-4732-5p, hsa-miR-4735-3p, hsa-miR-4735-5p, hsa-miR-4736, hsa-miR-4739, hsa-miR-4741, hsa-miR-4742-3p, hsa-miR-4742-5p, hsa-miR-4745-5p, hsa-miR-4747-3p, hsa-miR-4748, hsa-miR-4752, hsa-miR-4753-3p, hsa-miR-4753-5p, hsa-miR-4755-3p, hsa-miR-4755-5p, hsa-miR-4756-3p, hsa-miR-4756-5p, hsa-miR-4757-5p, hsa-miR-4758-5p, hsa-miR-4759, hsa-miR-4760-3p, hsa-miR-4761-3p, hsa-miR-4761-5p, hsa-miR-4762-3p,
hsa-miR-4763-3p, hsa-miR-4764-5p, hsa-miR-4768-3p, hsa-miR-4768-5p, hsa-miR-4769-3p, hsa-miR-4769-5p, hsa-miR-4772-3p, hsa-miR-4774-3p, hsa-miR-4775, hsa-miR-4776-3p, hsa-miR-4778-3p, hsa-miR-4779, hsa-miR-4781-3p, hsa-miR-4784, hsa-miR-4786-5p, hsa-miR-4789-3p, hsa-miR-4793-3p, hsa-miR-4793-5p, hsa-miR-4796-3p, hsa-miR-4797-5p, hsa-miR-4799-5p, hsa-miR-4801, hsa-miR-4802-3p, hsa-miR-4802-5p, hsa-miR-4803,
hsa-miR-483-3p, hsa-miR-483-5p, hsa-miR-484, hsa-miR-485-3p, hsa-miR-485-5p, hsa-miR-486-5p, hsa-miR-487a-5p, hsa-miR-487b-5p, hsa-miR-488-3p, hsa-miR-490-3p, hsa-miR-490-5p, hsa-miR-491-5p, hsa-miR-493-3p, hsa-miR-494-3p, hsa-miR-495-3p, hsa-miR-495-5p, hsa-miR-497-5p, hsa-miR-498-5p, hsa-miR-4999-5p, hsa-miR-499a-3p, hsa-miR-499a-5p, hsa-miR-499b-3p, hsa-miR-5001-5p, hsa-miR-5002-3p, hsa-miR-5003-3p,
hsa-miR-5006-3p, hsa-miR-5007-5p, hsa-miR-5008-5p, hsa-miR-500a-5p, hsa-miR-5010-5p, hsa-miR-5011-5p, hsa-miR-502-5p, hsa-miR-503-3p, hsa-miR-503-5p, hsa-miR-504-3p, hsa-miR-504-5p, hsa-miR-5047, hsa-miR-506-3p, hsa-miR-506-5p, hsa-miR-507, hsa-miR-508-5p, hsa-miR-509-3-5p, hsa-miR-509-5p, hsa-miR-5093, hsa-miR-511-3p, hsa-miR-511-5p, hsa-miR-512-5p, hsa-miR-513a-3p, hsa-miR-513c-3p, hsa-miR-513c-5p,
hsa-miR-514a-3p, hsa-miR-514a-5p, hsa-miR-514b-3p, hsa-miR-514b-5p, hsa-miR-515-5p, hsa-miR-516a-5p, hsa-miR-5186, hsa-miR-5187-5p, hsa-miR-5189-3p, hsa-miR-5189-5p, hsa-miR-518c-5p, hsa-miR-5190, hsa-miR-5192, hsa-miR-5193, hsa-miR-5196-3p, hsa-miR-5197-3p, hsa-miR-5197-5p, hsa-miR-519a-3p, hsa-miR-519b-3p, hsa-miR-519c-3p, hsa-miR-519d-3p, hsa-miR-519e-5p, hsa-miR-520a-3p, hsa-miR-520c-3p, hsa-miR-524-3p,
hsa-miR-525-3p, hsa-miR-526b-3p, hsa-miR-532-3p, hsa-miR-532-5p, hsa-miR-539-3p, hsa-miR-539-5p, hsa-miR-541-3p, hsa-miR-542-3p, hsa-miR-542-5p, hsa-miR-544a, hsa-miR-544b, hsa-miR-545-3p, hsa-miR-545-5p, hsa-miR-548ac, hsa-miR-548ah-5p, hsa-miR-548an, hsa-miR-548ao-5p, hsa-miR-548av-3p, hsa-miR-548ax, hsa-miR-548az-5p, hsa-miR-548bb-3p, hsa-miR-548c-3p, hsa-miR-548d-3p, hsa-miR-548e-5p, hsa-miR-548h-3p,
hsa-miR-548m, hsa-miR-548p, hsa-miR-548s, hsa-miR-548t-5p, hsa-miR-548z, hsa-miR-549a-3p, hsa-miR-550a-3-5p, hsa-miR-550a-5p, hsa-miR-550b-2-5p, hsa-miR-551b-5p, hsa-miR-552-5p, hsa-miR-555, hsa-miR-557, hsa-miR-5571-5p, hsa-miR-5572, hsa-miR-5579-3p, hsa-miR-5580-5p, hsa-miR-5582-5p, hsa-miR-5583-3p, hsa-miR-5584-5p, hsa-miR-5586-3p, hsa-miR-5587-5p, hsa-miR-5589-5p, hsa-miR-5590-3p, hsa-miR-5590-5p,
hsa-miR-561-5p, hsa-miR-562, hsa-miR-564, hsa-miR-567, hsa-miR-5680, hsa-miR-5681a, hsa-miR-5685, hsa-miR-5688, hsa-miR-5691, hsa-miR-5692b, hsa-miR-5692c, hsa-miR-5693, hsa-miR-5694, hsa-miR-5695, hsa-miR-5696, hsa-miR-5697, hsa-miR-5698, hsa-miR-570-3p, hsa-miR-5700, hsa-miR-571, hsa-miR-574-3p, hsa-miR-574-5p, hsa-miR-576-5p, hsa-miR-577, hsa-miR-5787,
hsa-miR-579-3p, hsa-miR-582-3p, hsa-miR-582-5p, hsa-miR-583, hsa-miR-586, hsa-miR-588, hsa-miR-590-3p, hsa-miR-591, hsa-miR-592, hsa-miR-593-3p, hsa-miR-595, hsa-miR-597-3p, hsa-miR-597-5p, hsa-miR-598-3p, hsa-miR-599, hsa-miR-603, hsa-miR-604, hsa-miR-605-3p, hsa-miR-606, hsa-miR-607, hsa-miR-6077, hsa-miR-6079, hsa-miR-608, hsa-miR-6081, hsa-miR-6086,
hsa-miR-6089, hsa-miR-609, hsa-miR-612, hsa-miR-6124, hsa-miR-6127, hsa-miR-6128, hsa-miR-6129, hsa-miR-6130, hsa-miR-6131, hsa-miR-6132, hsa-miR-6133, hsa-miR-6134, hsa-miR-615-3p, hsa-miR-615-5p, hsa-miR-616-5p, hsa-miR-620, hsa-miR-623, hsa-miR-624-3p, hsa-miR-625-5p, hsa-miR-626, hsa-miR-627-3p, hsa-miR-635, hsa-miR-637, hsa-miR-641, hsa-miR-642a-3p,
hsa-miR-642b-3p, hsa-miR-644a, hsa-miR-646, hsa-miR-647, hsa-miR-649, hsa-miR-6499-3p, hsa-miR-6499-5p, hsa-miR-650, hsa-miR-6500-3p, hsa-miR-6504-3p, hsa-miR-6504-5p, hsa-miR-6507-3p, hsa-miR-6507-5p, hsa-miR-6508-3p, hsa-miR-6509-5p, hsa-miR-651-3p, hsa-miR-6511a-3p, hsa-miR-6511a-5p, hsa-miR-6511b-3p, hsa-miR-6511b-5p, hsa-miR-6512-3p, hsa-miR-6513-3p, hsa-miR-6513-5p, hsa-miR-6514-3p, hsa-miR-6514-5p,
hsa-miR-6515-3p, hsa-miR-6515-5p, hsa-miR-6516-3p, hsa-miR-6516-5p, hsa-miR-652-3p, hsa-miR-652-5p, hsa-miR-654-5p, hsa-miR-655-3p, hsa-miR-655-5p, hsa-miR-656-3p, hsa-miR-657, hsa-miR-658, hsa-miR-660-3p, hsa-miR-664a-3p, hsa-miR-664b-3p, hsa-miR-664b-5p, hsa-miR-665, hsa-miR-670-3p, hsa-miR-6715a-3p, hsa-miR-6715b-3p, hsa-miR-6715b-5p, hsa-miR-6716-5p, hsa-miR-6720-5p, hsa-miR-6722-3p, hsa-miR-6724-5p,
hsa-miR-6727-3p, hsa-miR-6728-3p, hsa-miR-6728-5p, hsa-miR-6729-3p, hsa-miR-6731-5p, hsa-miR-6732-3p, hsa-miR-6732-5p, hsa-miR-6733-3p, hsa-miR-6733-5p, hsa-miR-6734-3p, hsa-miR-6735-5p, hsa-miR-6736-3p, hsa-miR-6737-5p, hsa-miR-6739-3p, hsa-miR-6739-5p, hsa-miR-6740-3p, hsa-miR-6741-3p, hsa-miR-6742-5p, hsa-miR-6744-3p, hsa-miR-6745, hsa-miR-6747-3p, hsa-miR-6747-5p, hsa-miR-6748-5p, hsa-miR-6749-3p, hsa-miR-6750-5p,
hsa-miR-6752-3p, hsa-miR-6754-5p, hsa-miR-6755-5p, hsa-miR-6756-3p, hsa-miR-6756-5p, hsa-miR-6757-5p, hsa-miR-6758-5p, hsa-miR-6759-5p, hsa-miR-676-3p, hsa-miR-676-5p, hsa-miR-6760-5p, hsa-miR-6761-5p, hsa-miR-6762-3p, hsa-miR-6762-5p, hsa-miR-6763-5p, hsa-miR-6764-3p, hsa-miR-6764-5p, hsa-miR-6766-5p, hsa-miR-6768-3p, hsa-miR-6768-5p, hsa-miR-6769a-3p, hsa-miR-6769a-5p, hsa-miR-6769b-3p, hsa-miR-6769b-5p, hsa-miR-6771-3p,
hsa-miR-6772-5p, hsa-miR-6773-5p, hsa-miR-6774-5p, hsa-miR-6776-3p, hsa-miR-6776-5p, hsa-miR-6777-3p, hsa-miR-6777-5p, hsa-miR-6778-3p, hsa-miR-6778-5p, hsa-miR-6779-3p, hsa-miR-6779-5p, hsa-miR-6780a-5p, hsa-miR-6780b-5p, hsa-miR-6783-5p, hsa-miR-6784-3p, hsa-miR-6785-5p, hsa-miR-6787-3p, hsa-miR-6788-3p, hsa-miR-6788-5p, hsa-miR-6789-3p, hsa-miR-6791-3p, hsa-miR-6791-5p, hsa-miR-6793-5p, hsa-miR-6794-5p, hsa-miR-6796-5p,
hsa-miR-6797-5p, hsa-miR-6799-3p, hsa-miR-6799-5p, hsa-miR-6800-3p, hsa-miR-6801-3p, hsa-miR-6802-3p, hsa-miR-6804-5p, hsa-miR-6805-3p, hsa-miR-6805-5p, hsa-miR-6806-3p, hsa-miR-6807-5p, hsa-miR-6808-5p, hsa-miR-6809-3p, hsa-miR-6809-5p, hsa-miR-6810-3p, hsa-miR-6810-5p, hsa-miR-6811-3p, hsa-miR-6811-5p, hsa-miR-6812-5p, hsa-miR-6813-3p, hsa-miR-6814-5p, hsa-miR-6816-3p, hsa-miR-6817-3p, hsa-miR-6817-5p, hsa-miR-6818-3p,
hsa-miR-6818-5p, hsa-miR-6819-5p, hsa-miR-6821-5p, hsa-miR-6822-5p, hsa-miR-6823-5p, hsa-miR-6824-3p, hsa-miR-6825-5p, hsa-miR-6826-3p, hsa-miR-6826-5p, hsa-miR-6827-3p, hsa-miR-6829-3p, hsa-miR-6829-5p, hsa-miR-6830-5p, hsa-miR-6832-3p, hsa-miR-6832-5p, hsa-miR-6833-3p, hsa-miR-6833-5p, hsa-miR-6834-3p, hsa-miR-6835-5p, hsa-miR-6836-5p, hsa-miR-6837-5p, hsa-miR-6838-5p, hsa-miR-6839-5p, hsa-miR-6840-3p, hsa-miR-6841-5p,
hsa-miR-6842-3p, hsa-miR-6845-3p, hsa-miR-6845-5p, hsa-miR-6846-5p, hsa-miR-6847-3p, hsa-miR-6847-5p, hsa-miR-6848-5p, hsa-miR-6849-3p, hsa-miR-6849-5p, hsa-miR-6851-5p, hsa-miR-6853-3p, hsa-miR-6853-5p, hsa-miR-6854-5p, hsa-miR-6855-5p, hsa-miR-6856-5p, hsa-miR-6857-5p, hsa-miR-6859-5p, hsa-miR-6860, hsa-miR-6861-5p, hsa-miR-6862-3p, hsa-miR-6864-3p, hsa-miR-6866-3p, hsa-miR-6867-5p, hsa-miR-6869-5p, hsa-miR-6870-5p,
hsa-miR-6873-3p, hsa-miR-6873-5p, hsa-miR-6875-3p, hsa-miR-6876-3p, hsa-miR-6876-5p, hsa-miR-6877-5p, hsa-miR-6878-5p, hsa-miR-6879-5p, hsa-miR-6880-5p, hsa-miR-6881-5p, hsa-miR-6882-3p, hsa-miR-6883-5p, hsa-miR-6884-3p, hsa-miR-6884-5p, hsa-miR-6888-5p, hsa-miR-6889-3p, hsa-miR-6889-5p, hsa-miR-6890-3p, hsa-miR-6891-5p, hsa-miR-6893-3p, hsa-miR-6893-5p, hsa-miR-6894-3p, hsa-miR-6894-5p, hsa-miR-6895-3p, hsa-miR-6895-5p,
hsa-miR-7-1-3p, hsa-miR-7-2-3p, hsa-miR-7-5p, hsa-miR-708-5p, hsa-miR-7106-5p, hsa-miR-7110-3p, hsa-miR-7111-5p, hsa-miR-7113-3p, hsa-miR-7114-5p, hsa-miR-7150, hsa-miR-7151-3p, hsa-miR-7154-3p, hsa-miR-7156-3p, hsa-miR-7156-5p, hsa-miR-7157-5p, hsa-miR-7158-5p, hsa-miR-7160-5p, hsa-miR-7162-3p, hsa-miR-744-5p, hsa-miR-7515, hsa-miR-759, hsa-miR-760, hsa-miR-762, hsa-miR-764, hsa-miR-765,
hsa-miR-766-3p, hsa-miR-766-5p, hsa-miR-767-5p, hsa-miR-7703, hsa-miR-7705, hsa-miR-7843-5p, hsa-miR-7847-3p, hsa-miR-7852-3p, hsa-miR-7853-5p, hsa-miR-7854-3p, hsa-miR-7974, hsa-miR-7977, hsa-miR-8065, hsa-miR-8071, hsa-miR-8073, hsa-miR-8076, hsa-miR-8080, hsa-miR-8083, hsa-miR-8085, hsa-miR-8089, hsa-miR-8485, hsa-miR-875-3p, hsa-miR-875-5p, hsa-miR-876-3p, hsa-miR-877-3p,
hsa-miR-877-5p, hsa-miR-885-3p, hsa-miR-885-5p, hsa-miR-887-5p, hsa-miR-888-5p, hsa-miR-892a, hsa-miR-892c-5p, hsa-miR-9-5p, hsa-miR-92a-1-5p, hsa-miR-92a-2-5p, hsa-miR-92a-3p, hsa-miR-92b-3p, hsa-miR-93-5p, hsa-miR-935, hsa-miR-936, hsa-miR-939-5p, hsa-miR-940, hsa-miR-942-3p, hsa-miR-942-5p, hsa-miR-9500, hsa-miR-96-3p, hsa-miR-96-5p, hsa-miR-98-5p

microRNA set: secretory granule membrane (GO:0030667)
